8-oxo-7,8-dihydrodeoxyguanosine triphosphate pyrophosphatase activity
Homo sapiens, Gene Ontology annotations

Catalysis of the reaction: 8-oxo-7,8-dihydrodeoxyguanosine-triphosphate (8-oxo-dGTP) + H2O = 8-oxo-7,8-dihydrodeoxyguanosine phosphate (8-oxo-dGMP) + diphosphate. 8-oxo-dGTP is the oxidised form of the free guanine nucleotide and can act as a potent mutagenic substrate for DNA synthesis causing transversion mutations. 8-oxo-dGTPase hydrolyses 8-oxo-dGTP to its monophosphate form to prevent the misincorporation of 8-oxo-dGTP into cellular DNA.

Identifier: GO:0035539
Synonyms: 8-oxo-7,8-dihydro-2'-deoxyguanosine 5'-triphosphate pyrophosphohydrolase activity; 8-oxo-7,8-dihydro-deoxyguanosine triphosphate pyrophosphatase activity; 8-oxo-7,8-dihydrodeoxyguanosine triphosphatase activity; 8-oxo-dGTP pyrophosphohydrolase activity; 8-oxo-dGTPase activity
Parent terms: is a nucleoside triphosphate diphosphatase activity
Aspect: molecular function
Evidence codes: EXP inferred from experiment; IBA biological aspect of ancestor; IDA direct assay; IEA electronic annotation

Genes annotated directly (2):
- NUDT1 (nudix hydrolase 1): enables, EXP PMID:10373420; IDA PMID:10608900; IDA PMID:11139615; EXP PMID:11756418; 12 more
- NUDT15 (nudix hydrolase 15): enables, EXP PMID:22556419; IDA PMID:22556419; IBA
